Gene set: TG(22:0/22:4(7Z,10Z,13Z,16Z)/22:4(7Z,10Z,13Z,16Z))
Species: Homo sapiens
Database: Harmonizome dataset HMDB Metabolites of Enzymes
Link: http://www.hmdb.ca/metabolites/HMDB46797
Set type: metabolite
Association: protein-metabolite associations by manual literature curation
Measurement: association by literature curation

Genes (34):
- LIPG (lipase G, endothelial type)
- P4HB (prolyl 4-hydroxylase subunit beta)
- CD36 (CD36 molecule (CD36 blood group))
- PNLIPRP2 (pancreatic lipase related protein 2 (gene/pseudogene))
- MOGAT2 (monoacylglycerol O-acyltransferase 2)
- SLC27A1 (solute carrier family 27 member 1)
- PNPLA3 (patatin like domain 3, 1-acylglycerol-3-phosphate O-acyltransferase)
- LIPF (lipase F, gastric type)
- PNLIP (pancreatic lipase)
- MOGAT1 (monoacylglycerol O-acyltransferase 1)
- CPT2 (carnitine palmitoyltransferase 2)
- LIPA (lipase A, lysosomal acid type)
- PNLIPRP1 (pancreatic lipase related protein 1)
- LIPE (lipase E, hormone sensitive type)
- LPL (lipoprotein lipase)
- MGLL (monoglyceride lipase)
- APOB (apolipoprotein B)
- DGAT2 (diacylglycerol O-acyltransferase 2)
- CES1 (carboxylesterase 1)
- CEL (carboxyl ester lipase)
- CETP (cholesteryl ester transfer protein)
- APOA4 (apolipoprotein A4)
- DGAT1 (diacylglycerol O-acyltransferase 1)
- APOE (apolipoprotein E)
- CPT1B (carnitine palmitoyltransferase 1B)
- APOA1 (apolipoprotein A1)
- PLB1 (phospholipase B1)
- PNPLA4 (patatin like domain 4, phospholipase and triacylglycerol lipase)
- MOGAT3 (monoacylglycerol O-acyltransferase 3)
- MTTP (microsomal triglyceride transfer protein)
- APOC3 (apolipoprotein C3)
- CPT1A (carnitine palmitoyltransferase 1A)
- LIPC (lipase C, hepatic type)
- APOA5 (apolipoprotein A5)
